Gene list: Regulation of the apoptosome activity
Species: Homo sapiens
Database: Harmonizome dataset Reactome Pathways 2024
Link: https://reactome.org/PathwayBrowser/#/R-HSA-9627069
Set type: pathway
Association: protein-pathway associations from curated pathways
Measurement: association by literature curation

Genes (11):
CARD8, CASP9, DIABLO, CYCS, APAF1, AVEN, MAPK3, APIP, UACA, XIAP, MAPK1
